penile disease
Xenopus laevis, Alliance of Genome Resources disease annotations

Pathological processes involving the PENIS or its component tissues.

Identifier: DOID:1529
Synonyms: penile diseases; penis disease; penis diseases
Parent terms: is a male reproductive system disease
Child terms with annotated genes: hypospadias (18); anogenital venereal wart (27); Penile Neoplasms (5); priapism (2)
Evidence codes: IEA electronic annotation

Associated genes (2):
- birc2.S (baculoviral IAP repeat containing 2 S homeolog): marker via orthology, IEA based on BIRC2 (Hsa)
- birc2.L (baculoviral IAP repeat containing 2 L homeolog): marker via orthology, IEA based on BIRC2 (Hsa)

Further genes annotated to more specific terms (52):
srd5a2.S, ctla4.S, gstm1.S, il10.L, tgfb1.L, myd88.S, gstt1.L, tnf.L, ptges.S, tgfb1.S, kctd1.S, pdcd1.S, srd5a2.L, ccl20.S, hoxa13.S, f13a1.S, ptpn6.S, top2a.L, ccnd1.L, cyp1a1.S, tlr3.L, mamld1.S, mid1.S, ptpn6.L, tlr7.L,
foxp3.L, serpinf1.L, f13a1.L, kctd1.L, mamld1.L, il6.S, mid1.L, il10.S, tnf.S, fos.S, foxp3.S, tlr2.S, il6.L, tlr9.L, pdcd1.L, ar.L, esr2.L, ccl20.L, ctla4.L, ptges.L, tlr8.L, fos.L, tlr2.L, ccnd1.S, cyp1a1.L,
hoxa13.L, myd88.L
